microRNA set: POLG2
Species: Homo sapiens
Database: miEAA, NPInter precursor

microRNAs (4):
hsa-mir-29c, hsa-mir-32, hsa-mir-320a, hsa-mir-448
